# metanephric podocyte development

Organism: Homo sapiens
Source: Gene Ontology annotations
Aspect: biological process
Evidence codes: IEP expression pattern

The process whose specific outcome is the progression of a metanephric glomerular visceral epithelial cell over time, from its formation to the mature structure. A metanephric glomerular visceral epithelial cell is a specialized epithelial cell that contains 'feet' that interdigitate with the 'feet' of other glomerular epithelial cells in the metanephros.

Genes annotated directly (1):
- NPHS2 (NPHS2 stomatin family member, podocin): involved in, IEP PMID:11786407

Identifier: GO:0072249
Synonyms: metanephric glomerular visceral epithelial cell development
Parent terms: is a podocyte development; is a metanephric glomerular epithelial cell development; part of metanephric podocyte differentiation
